retinitis pigmentosa 37
Homo sapiens, GenCC gene-disease validity submissions

Identifier: MONDO:0012625

Genes (1):
- NR2E3 (nuclear receptor subfamily 2 group E member 3): strong (autosomal dominant, Labcorp Genetics (formerly Invitae)) PMID:17564971 PMID:18188946; limited (autosomal recessive, Labcorp Genetics (formerly Invitae)) PMID:11071390 PMID:18294254; definitive (autosomal dominant, G2P) PMID:11071390 PMID:17564971; definitive (autosomal dominant, Natera)
